microRNA set: ZNF561
Species: Homo sapiens
Database: miEAA, NPInter precursor

microRNAs (4):
- hsa-mir-196a-2
- hsa-mir-216b
- hsa-mir-32
- hsa-mir-6807
